# RBM27

Organism: Homo sapiens
Source: Enrichr library BioPlex 2017
Set type: proteins that physically interact with the named protein or belong to its complex
Resource: http://bioplex.hms.harvard.edu/

Genes (15):
SRPK1, DUSP23, TNFRSF13B, CLEC3A, JMJD6, ID2, IKZF5, CHCHD10, LUC7L, RNF111, SFPQ, GTF3C2, CHST8, TMEM223, FUOM
